Organism: Homo sapiens
Source: DSigDB
Evidence: text mining of abstracts

Genes named with it (62):
- AFP (alpha fetoprotein): PMID 20445329, 23395922, 24639737, 23500456, 20466289, 21252475
- AKR1B1 (aldo-keto reductase family 1 member B): PMID 20075603, 21377153, 24324495, 23510718, 22412043, 24012099
- AURKB (aurora kinase B): PMID 21559205, 20374497, 20881895, 20121742, 24179901, 20952276
- BCL2 (BCL2 apoptosis regulator): PMID 22564408, 23406299, 24602387, 24098340, 23715159
- BMP4 (bone morphogenetic protein 4): PMID 20675306, 19781545, 19781545, 23843234, 21931629, 20739376
- BRD2 (bromodomain containing 2): PMID 19342041, 19061996, 22130324, 22258664, 23260855, 23485453
- CD34 (CD34 molecule): PMID 21813158, 24179901, 20349790, 23688355, 23715159, 21151721
- CD55 (CD55 molecule (Cromer blood group)): PMID 21317704, 21284448, 20730900, 20871224, 21378545, 21496809
- CD99 (CD99 molecule (Xg blood group)): PMID 20567142, 24955913, 20349797, 21176530, 20952276, 22820665
- CDH2 (cadherin 2): PMID 20871224, 22534259, 21061804, 23460878, 23460878, 24583408
- CDT1 (chromatin licensing and DNA replication factor 1): PMID 22607396, 22504055, 20579396, 24098340, 23565150, 23855623
- CEACAM3 (CEA cell adhesion molecule 3): PMID 22201939, 24696734, 20666968, 19674851, 22870330, 22820665
- CYP17A1 (cytochrome P450 family 17 subfamily A member 1): PMID 22087261, 22087261, 23900415, 23900415, 20818152, 21209418
- CYP21A2 (cytochrome P450 family 21 subfamily A member 2): PMID 22270393, 22157069, 22157069, 24906927, 23732376, 23548659
- CYP2B6 (cytochrome P450 family 2 subfamily B member 6): PMID 21610168, 20579396, 20035106, 20818152, 20660033, 23878291
- CYP2C8 (cytochrome P450 family 2 subfamily C member 8): PMID 21664422, 21030788, 24603682, 24285681, 20818152, 22541999
- DES (desmin): PMID 24064049, 20471560, 21813158, 21466369, 24761396, 20952276
- DNAI1 (dynein axonemal intermediate chain 1): PMID 23845775, 21756405, 23756051, 24677013, 21480302, 21257082
- ENO1 (enolase 1): PMID 23516170, 20799523, 20952276, 22008415, 20113407, 23574783
- ESR1 (estrogen receptor 1): PMID 20012305, 24247806, 21053572, 20881895, 22504055, 24179901
- ETFB (electron transfer flavoprotein subunit beta): PMID 22355492, 24125979, 20349797, 20952276, 22008415, 20381116
- F3 (coagulation factor III, tissue factor): PMID 24584780, 24615212, 21170077, 23850298, 25011964, 24583408
- FOXL2 (forkhead box L2): PMID 22742556, 22200085, 22240241, 24426698, 24134930
- FSHR (follicle stimulating hormone receptor): PMID 21664422, 24593672, 21597069, 24718625, 24285681, 24641848
- FST (follistatin): PMID 22330643, 20854993, 20732325, 21917874, 23164397, 24431596
- GDF9 (growth differentiation factor 9): PMID 21251980, 20393796, 23446452, 21610168, 21829661, 21829661
- GGH (gamma-glutamyl hydrolase): PMID 21655101, 23539612, 20197676, 21535007, 23785020, 20309720
- IGF1 (insulin like growth factor 1): PMID 21655101, 22811567, 22811567, 23785023, 23785023, 19864088
- IGFBP1 (insulin like growth factor binding protein 1): PMID 21421663, 21421663, 22605431, 23741965, 21332828, 22048153
- INHA (inhibin subunit alpha): PMID 21092084, 21320115, 21741437, 20565978, 19752047, 20035106
- INS (insulin): PMID 21784736, 23741965, 21039723, 24118936, 20231113, 20569105
- KIT (KIT proto-oncogene, receptor tyrosine kinase): PMID 23240671, 21500650, 24179901, 23688355, 23762714, 24283865
- KRT7 (keratin 7): PMID 22480358, 19674851, 20381116, 22820665, 21552383, 21151721
- LEP (leptin): PMID 21917874, 21332828, 20504081, 20713036, 23286540, 24623739
- LGALS13 (galectin 13): PMID 21756405, 20044446, 20044446, 21659041, 21659041, 21257082
- MLANA (melan-A): PMID 20799523, 21497366, 23123129, 21466369, 23094172, 24179901
- MUC16 (mucin 16, cell surface associated): PMID 22201939, 23455790, 22696388, 24955913, 22870330, 22456609
- MXD3 (MAX dimerization protein 3): PMID 19956897, 20160125, 24308975, 20565978, 20308571, 23716477
- NCAM1 (neural cell adhesion molecule 1): PMID 24602387, 22123727, 24817977, 24134930, 21329184, 22226390
- NR5A1 (nuclear receptor subfamily 5 group A member 1): PMID 21317704, 24342431, 25083960, 24300531, 23240671, 22607396
- PAX8 (paired box 8): PMID 23445527, 23690121, 21263247, 22456609, 24145646, 22317868
- PGR (progesterone receptor): PMID 20479571, 21284448, 24247806, 21053572, 22534259, 24894598
- PHF11 (PHD finger protein 11): PMID 19674851, 20381116, 22820665, 21329184, 22317868
- POMC (proopiomelanocortin): PMID 23311716, 24292042, 22127493, 25021385, 20606370, 23872913
- PRL (prolactin): PMID 22184441, 21934016, 21986231, 20425612, 22538969, 20568395
- QPCT (glutaminyl-peptide cyclotransferase): PMID 19538481, 22779762, 21053572, 22846979, 24426698, 23762714
- RLF (RLF zinc finger): PMID 24459206, 23040523, 21307139, 24844827, 24478759, 22402212
- ROCK1 (Rho associated coiled-coil containing protein kinase 1): PMID 20209104, 20471981, 20067462, 20160125, 23446452, 19781545
- S100A1 (S100 calcium binding protein A1): PMID 21629537, 23123129, 21466369, 20004940, 23715159, 24283865
- SCN5A (sodium voltage-gated channel alpha subunit 5): PMID 21843890, 21575846, 21665541, 23485092, 22563548, 22119275
- SHBG (sex hormone binding globulin): PMID 21849524, 24893607, 24753296, 21499670, 22425112, 19328465
- SIL1 (SIL1 nucleotide exchange factor): PMID 23258624, 20980953, 21214886, 22570945, 22763096, 21397196
- SLC4A1 (solute carrier family 4 member 1 (Diego blood group)): PMID 21813158, 21500650, 24696734, 22480358, 20567142, 20567142
- SLC4A3 (solute carrier family 4 member 3): PMID 22480358, 24955913, 21061804, 20586551, 23574783, 23762714
- SMAD1 (SMAD family member 1): PMID 22872163, 20392231, 20937357, 22294741, 24601881
- SMAD2 (SMAD family member 2): PMID 19956897, 21509459, 24308975, 22082494, 20565978, 23499904
- SYP (synaptophysin): PMID 23900871, 22534259, 23406299, 22055401, 21466369, 23445527
- TGFBR3 (transforming growth factor beta receptor 3): PMID 22521265, 21550381, 21353886, 22296042, 21664422, 21353880
- TYRP1 (tyrosinase related protein 1): PMID 23940675, 21353886, 20732325, 20097335, 20522327, 22378815
- VEGFA (vascular endothelial growth factor A): PMID 20381424, 20381424, 21343760, 22263397, 21917251, 22101081
- VIM (vimentin): PMID 23951586, 24064049, 20688715, 20471560, 20730900, 20881895
- WT1 (WT1 transcription factor): PMID 23326390, 22456609, 24283865, 20580666, 21552383, 22317868

Compound: Iniprol
